TCF3 (transcription factor 3)
Homo sapiens, ChEA3 tissue library, lung

Content: genes co-expressed with the factor in samples of this tissue

Co-expressed genes (300):
LMNB2 CTB-50L17.10 RABL6 ATAD3A KHSRP LLGL1 SMARCB1 CARM1 EEF2 NACC1 CHAF1A BTBD2 AP3D1 SPINDOC ZNF512B ILF3 SAMD1 WIZ NT5DC2 SGTA FBXL19 HIRA GPRIN1 MEX3D PTBP1
SMPD4 SCRIB PRRC2A TUBB PIK3R2 NELFB MTA1 TMEM201 RBM15B MEN1 KLF16 RAC3 MTA2 VARS1 ZNF768 TRAF7 ZNF598 KLHL17 ZBTB12 TTLL12 PLCB3 MARCKSL1 RCC2 PPP1R14B BAG6
RNF40 CDH24 CBX1 LSM14B NONO SSRP1 SLC2A4RG ZMYND19 TRIM28 EIF3C DVL1 HDAC2 SHMT2 HNRNPL MAZ CIZ1 ERCC2 KDM1A EIF4G1 MLLT1 SLC25A22 PARP1 GTF2F1 MCM2 CSNK1G2
U2AF2 UBQLN4 PPM1G LMNB1 MAGEF1 RPLP0 PCNX3 GNA11 SBF1 CHERP RAVER1 RECQL4 EEF1G INTS1 KHDRBS1 SMARCD1 THOP1 SMARCA4 PAQR4 MCM7 PES1 PRPF19 PATZ1 FOXM1 CCHCR1
DBN1 RANGAP1 PRR22 HCFC1 CDCA5 CDC25A TMEM132A EHMT2 TNPO2 SCAF1 ENTR1 LRRC45 MEX3A SART1 NUP188 CBX2 UHRF1 SAPCD2 TRIP6 SCYL1 GANAB QARS CNOT3 TELO2 GCN1
CENPB UBTF POLD1 DDX54 HNRNPA0 STK25 HNRNPUL2-BSCL2 B4GALNT4 NAT14 BOP1 MBD3 TBC1D16 PELP1 LRFN4 RBM10 EIF4H GTSE1 CDC34 POLRMT YBX1 STK11 LARP1 YKT6 RP11-381E24.1 ALYREF
AHCY CBS RPL6 UBA1 SF3A2 ZNF787 NOC2L SLC25A10 MAST2 NR2F6 CDT1 EEF1A1 XAB2 ZNF48 NIPSNAP1 LRRC42 CCAR2 DCAF15 GMEB2 IRAK1 GATAD2A PRMT1 FAAP100 FGD1 FAM171A2
TTYH3 ZWINT FEN1 REPIN1 PSMD2 COPG2 CAPN15 PYCR1 FAM168B UPF1 KIFC1 TEDC2 STRN4 CAD SERBP1 GIPC1 SRRT ADGRL1 MRGBP DBNDD1 PODXL2 FH CPSF4 SOX12 FGFRL1
DUS1L CHD4 ZNF205 TIMELESS RPS6KA4 ZDHHC8 ZNF865 UBFD1 CTXN1 CEP131 BUB1B TFDP1 ZMYM3 HDGF MCM4 TCOF1 HNRNPM ZNF777 SAE1 FOXK2 PLK1 TCFL5 MYBL2 CDK16 RRP1B
MGAT4B PPP5C SENP3 ATXN2L TUBB3 ARMC6 NCAPD2 RPUSD1 ATXN7L3 FBXO41 POC1A SCRN1 REXO1 IMPDH2 PTOV1 INCENP LRRC59 ACTG1 TSPAN17 TRAF4 FBRSL1 TCF19 CPSF1 NLGN2 FSCN1
RTL6 RAI1 LRRC20 ZNF282 TMEM198 SEPHS1 HOMER3 KLC2 TEAD2 HNRNPAB VPS37D ASF1B SEPTIN8 DHX30 PPP2R1A DYNC2I2 RPS10 DHRS11 NSD2 CLUH GPS1 PRR36 ESPL1 CDC45 AC005943.2
E2F1 KIF2C BRSK1 HNRNPUL1 SLC27A4 CANT1 WDR5 ASIC1 SYNCRIP RPS2 ACAP3 AP2A1 ANKRD13B KIF20A SMARCC1 CCT3 SETD1A HNRNPA1 TRMT61A NCOA5 TYMS NSMF CNP MDC1 PHGDH
